Relations of Homo sapiens NEXN-AS1 in MSigDB transcription factor motif sets, through Pathway Commons

NEXN-AS1 has its expression controlled by MEF2A; MYOD1; REPIN1; TCF3; TEAD1; TFAP4; UBP1.